Organism: Candida albicans SC5314
Source: Gene Ontology annotations
Aspect: biological process
Evidence codes: IBA biological aspect of ancestor; IMP mutant phenotype; NAS non-traceable author statement

Genes annotated directly (4):
- GRE2 (Gre2p): acts upstream of or within, NAS PMID:15387822
- RHR2 (glycerol-1-phosphatase): involved in, IBA
- SRR1 (Srr1p): acts upstream of or within, IMP PMID:21841121
- YAF9 (Yaf9p): acts upstream of or within, IMP PMID:38376217

Further genes annotated to more specific terms (21):
ADA2, AQY1, CBK1, CMP1, CNH1, FLC2, GIS2, HOG1, MSB2, NIK1, PBS2, PTC1, RCK2, SKY1, SLN1, SSK2, SSU81, TPS2, VPS34, YDJ1, YPD1

GO term: response to osmotic stress
Any process that results in a change in state or activity of a cell or an organism (in terms of movement, secretion, enzyme production, gene expression, etc.) as a result of a stimulus indicating an increase or decrease in the concentration of solutes outside the organism or cell.
Identifier: GO:0006970
Synonyms: osmotic response; osmotic stress response
Parent terms: is a response to stress; is a response to abiotic stimulus
Child terms with annotated genes: hyperosmotic response (5); response to salt stress (4); cellular response to osmotic stress (21)
